# positive regulation of cgmp metabolic process

Organism: Homo sapiens
Source: Harmonizome dataset GO Biological Process Annotations 2015
Set type: biological process

Any process that activates or increases the frequency, rate or extent of the chemical reactions and pathways involving cGMP. (Gene Ontology, GO_0030825)

Genes (20):
- ADORA2B (adenosine A2b receptor)
- APOE (apolipoprotein E)
- FZD2 (frizzled class receptor 2)
- GUCA1A (guanylate cyclase activator 1A)
- GUCA1B (guanylate cyclase activator 1B)
- GUCA1C (guanylate cyclase activator 1C)
- GUCA2A (guanylate cyclase activator 2A)
- GUCA2B (guanylate cyclase activator 2B)
- GUCY1A1 (guanylate cyclase 1 soluble subunit alpha 1)
- GUCY1A2 (guanylate cyclase 1 soluble subunit alpha 2)
- MTNR1A (melatonin receptor 1A)
- NOS1 (nitric oxide synthase 1)
- NOS2 (nitric oxide synthase 2)
- NOS3 (nitric oxide synthase 3)
- NPPC (natriuretic peptide C)
- NPR1 (natriuretic peptide receptor 1)
- OSTN (osteocrin)
- RCVRN (recoverin)
- RUNDC3A (RUN domain containing 3A)
- WNT5A (Wnt family member 5A)

Link: http://amigo.geneontology.org/amigo/term/GO:0030825
